larval DN3 neuron
Drosophila melanogaster, Alliance of Genome Resources curated wild-type expression

Period (FBgn0003068) expressing neuron whose soma is located in the larval brain cortex in a cluster dorso-anterior to the DN2 cluster. Expression of Period in this cell does not show circadian cycling.

Identifier: FBbt:00001917
Synonyms: DN3L; dorsal neuron-3 larval; larval dorsal neuron-3
Parent terms: is a larval DN period neuron

Genes expressed here (2):
- tim (timeless): (third instar larval stage, immunohistochemistry) PMID:9254686
- per (period): (third instar larval stage, immunohistochemistry) PMID:9254686; (larval stage, in situ reporter) PMID:9254686
